# MP_INCREASED_GROWTH_RATE

Organism: Mus musculus
Source: MSigDB 2026.2.Mm, Mammalian Phenotype Ontology

reduced length of time to reach a developmental stage or stages

Members (15):
- Acss1 (acyl-CoA synthetase short-chain family member 1)
- Anxa7 (annexin A7)
- Arhgef28 (Rho guanine nucleotide exchange factor 28)
- Col1a1 (collagen, type I, alpha 1)
- Eif2ak4 (eukaryotic translation initiation factor 2 alpha kinase 4)
- Esr1 (estrogen receptor 1 (alpha))
- Ezh2 (enhancer of zeste 2 polycomb repressive complex 2 subunit)
- Il1r1 (interleukin 1 receptor, type I)
- Itpr3 (inositol 1,4,5-triphosphate receptor 3)
- Lep (leptin)
- Mir505 (microRNA 505)
- Nlgn3 (neuroligin 3)
- Nos2 (nitric oxide synthase 2, inducible)
- Socs2 (suppressor of cytokine signaling 2)
- Tg (thyroglobulin)

Exact source: MP:0002865
